Organism: Homo sapiens
Source: TargetScanHuman 8.0
Method: default predictions from seed matches in 3' UTRs; a lower score predicts stronger repression

Cumulative weighted context++ score -0.4 or lower (12):
LBP, RP11-422N16.3, TUBB2A, GPSM3, PLCB3, MED20, TMEM221, CLEC4F, SCML4, ADORA1, CBX3, GPX5

Score from -0.4 to -0.2 (35):
- AC010441.1
- AC140061.12
- ASCC1 (activating signal cointegrator 1 complex subunit 1)
- ATOH7 (atonal bHLH transcription factor 7)
- CAPN5 (calpain 5)
- CKAP5 (cytoskeleton associated protein 5)
- CNGB3 (cyclic nucleotide gated channel subunit beta 3)
- FOSB (FosB proto-oncogene, AP-1 transcription factor subunit)
- GLIPR2 (GLI pathogenesis related 2)
- H3-3B (H3.3 histone B)
- INHBE (inhibin subunit beta E)
- ITSN1 (intersectin 1)
- KLHL14 (kelch like family member 14)
- KPNA1 (karyopherin subunit alpha 1)
- NEUROD4 (neuronal differentiation 4)
- NIPA2 (NIPA magnesium transporter 2)
- NOLC1 (nucleolar and coiled-body phosphoprotein 1)
- OGFOD1 (2-oxoglutarate and iron dependent oxygenase domain containing 1)
- ORC2 (origin recognition complex subunit 2)
- PANK1 (pantothenate kinase 1)
- POMGNT1 (protein O-linked mannose N-acetylglucosaminyltransferase 1 (beta 1,2-))
- PPP1R9B (protein phosphatase 1 regulatory subunit 9B)
- PXT1 (peroxisomal testis enriched protein 1)
- RHOQ (ras homolog family member Q)
- RPE (ribulose-5-phosphate-3-epimerase)
- SAMD12 (sterile alpha motif domain containing 12)
- SATB1 (SATB homeobox 1)
- SELENOK (selenoprotein K)
- SEPHS1 (selenophosphate synthetase 1)
- SESTD1 (SEC14 and spectrin domain containing 1)
- SKP1 (S-phase kinase associated protein 1)
- SND1 (staphylococcal nuclease and tudor domain containing 1)
- STX5 (syntaxin 5)
- SUN1 (Sad1 and UNC84 domain containing 1)
- TMEM185B (transmembrane protein 185B)

Score weaker than -0.2, or not scored (168):
ABHD13, ACACB, ACVR2B, AGFG1, ALG14, AMD1, ANKFY1, AP5M1, AP5S1, ARHGEF39, BAG1, BLOC1S2, CBX5, CCDC134, CCDC149, CCDC80, CCNP, CDK12, CDK6, CELF2, CEP15, CHIC1, CHST11, COL13A1, CREB1,
CRLF3, CSNK1G1, CSNK2B-LY6G5B-1181, DCUN1D4, DPY19L1, DTX4, DYRK1A, ECHDC3, ELFN2, ENAH, ESS2, F10, FADS1, FGF1, FGFR1, FIGN, FMNL3, FNDC3B, GPBP1, GPD1, GPR137C, GREM1, GRIN2B, GRIN3A, HAPSTR1,
HCFC2, HCN3, HCN4, HGF, HNRNPU, HTRA3, IDE, IGF2R, INSR, IPO11, IPO5, ISCA2, ITPRIPL2, KCNC4, KCNJ6, KCNK3, KDM5C, KIF21B, KLF3, KLHL15, KMT2D, LDLRAD2, LRRC31, LUZP1, MAPK10,
MAPK4, MBTPS2, METAP1, MLEC, MMADHC, MMP16, MOCS2, MPLKIP, NCKAP1, NFIB, NMNAT1, NOL4L, NOP9, NOVA1, NRK, NT5DC3, NUFIP2, NUP37, NXF1, OSCAR, PAQR4, PAX5, PDIA3, PDK2, PHETA1,
PIGR, PKD1, PLCXD3, PLXNA1, PPP1R3B, PPWD1, PRC1, PRPF31, PRPF40A, PRR12, PRRT2, PRRT4, PSMD1, PTCHD1, PTGR3, PTPRF, QTMAN, RAB2A, RAB42, RIMS4, RPRD2, RRAGD, RTL5, RUNX1T1, SIPA1L3,
SLC16A2, SLC35E4, SLC35H1, SLC46A1, SLC5A10, SLC7A14, SLC9A5, SNX33, SP1, SPTBN1, SSTR3, SYNPO2, SYT14, TEAD3, TENT4B, TFIP11, TGFBR2, THRB, THSD7A, TLCD2, TLN1, TM4SF18, TMEM86A, TRIM44, TTC14,
UBE2V2, UBE2W, USH1G, UTP25, VWC2, WNT2B, WNT4, WWTR1, YDJC, YWHAZ, ZBTB10, ZBTB47, ZC2HC1C, ZFP36L2, ZFP91, ZNF629, ZNF652, ZNF75A

microRNA family: miR-1224-5p (seed UGAGGAC)
Members: hsa-miR-1224-5p GUGAGGACUCGGGAGGUGG
